GO term: molecular_function
Species: Xenopus tropicalis
Database: Gene Ontology annotations
Description: A molecular process that can be carried out by the action of a single macromolecular machine, usually via direct physical interactions with other molecular entities. Function in this sense denotes an action, or activity, that a gene product (or a complex) performs.
Identifier: GO:0003674
Synonyms: molecular function
Child terms with annotated genes: cytoskeletal motor activity (123); catalytic activity (6059); signal sequence receptor activity (11); structural molecule activity (644); transporter activity (1171); binding (9240); electron transfer activity (37); antioxidant activity (52); cargo receptor activity (33); protein folding chaperone (36); translation regulator activity (26); molecular transducer activity (2198); molecular adaptor activity (454); molecular function regulator activity (1412); molecular carrier activity (184); transcription regulator activity (1471); general transcription initiation factor activity (29); molecular sequestering activity (9); molecular template activity (1); fusogenic activity (34); ATP-dependent activity (527); protein-containing complex destabilizing activity (9); protein-containing complex stabilizing activity (4); pore-forming activity (1); membrane destabilizing activity (1); molecular tag activity (9); translation factor activity (67)
Aspect: molecular function
Further genes annotated only to more specific terms: 15870
Evidence codes: ND no data

Genes annotated directly (3):
- ndrg2 (NDRG family member 2): enables, ND
- ndrg3 (NDRG family member 3): enables, ND
- ndrg4 (NDRG family member 4): enables, ND
